Organism: Mus musculus
Source: miEAA, miRPathDB WikiPathways mature

microRNAs (3):
- mmu-miR-1938
- mmu-miR-467b-5p
- mmu-miR-582-3p

microRNA set: Triacylglyceride Synthesis
